Organism: Canis lupus familiaris
Source: Gene Ontology annotations
Aspect: biological process
Evidence codes: IBA biological aspect of ancestor; IEA electronic annotation; ISS sequence or structural similarity

Genes annotated directly (5):
- RAB1A (RAB1A, member RAS oncogene family): involved in, IEA; ISS
- COG2: involved in, IEA; IBA
- RAB8A (RAB8A, member RAS oncogene family): involved in, ISS
- RAB2A (RAB2A, member RAS oncogene family): involved in, ISS
- GOLGA5 (golgin A5): involved in, IEA; IBA

Genes annotated directly: involved in, IEA (37):
- A0A8I3MNU4
- A0A8I3NRR9
- ATP8B2 (ATPase phospholipid transporting 8B2)
- BAG5 (BAG cochaperone 5)
- BLZF1 (basic leucine zipper nuclear factor 1)
- COG1
- COG3
- COG5
- COG8
- DYM (dymeclin)
- FAM174B (family with sequence similarity 174 member B)
- FBXW8 (F-box and WD repeat domain containing 8)
- GAK (cyclin G associated kinase)
- GARIN4
- HACE1 (HECT domain and ankyrin repeat containing E3 ubiquitin protein ligase 1)
- HTT (huntingtin)
- LMAN1 (lectin, mannose binding 1)
- LOC119865231 (UBX domain-containing protein 2A)
- NSFL1C (NSFL1 cofactor)
- OBSL1 (obscurin like cytoskeletal adaptor 1)
- OPTN (optineurin)
- PI4K2A (phosphatidylinositol 4-kinase type 2 alpha)
- RAB29 (RAB29, member RAS oncogene family)
- RAB30 (RAB30, member RAS oncogene family)
- RAB6B (RAB6B, member RAS oncogene family)
- SEC16A (SEC16 homolog A, endoplasmic reticulum export factor)
- SEC16B (SEC16 homolog B, endoplasmic reticulum export factor)
- STX17 (syntaxin 17)
- STX5 (syntaxin 5)
- SYNE1 (spectrin repeat containing nuclear envelope protein 1)
- TRAPPC11 (trafficking protein particle complex subunit 11)
- TRAPPC12 (trafficking protein particle complex subunit 12)
- TRAPPC8 (trafficking protein particle complex subunit 8)
- UBXN2B (UBX domain protein 2B)
- USP6NL (USP6 N-terminal like)
- ZFP69B (ZFP69 zinc finger protein B)
- ZW10 (zw10 kinetochore protein)

Genes annotated directly: involved in, IBA; IEA (28):
SURF4 TBC1D20 ARHGAP21 LRRK2 PI4K2B VPS51 ACBD3 GORASP2 COG6 GOLGA2 HUWE1 GORASP1 LYSMD3 TRIP11 PLEKHM2 A0A8I3MFR5 ATP8B1 ATP8B4 GOLPH3 GOLPH3L TANGO2 ARFGEF1 A0A8I3ML67 COG7 TMED10
LOC611901 COG4 TJAP1

Genes annotated directly: involved in, IBA (8):
- GBF1
- TMED11 (transmembrane p24 trafficking protein 11)
- LOC474642 (transmembrane emp24 domain-containing protein 9-like)
- TMED3 (transmembrane p24 trafficking protein 3)
- TMED6 (transmembrane p24 trafficking protein 6)
- VMP1 (vacuole membrane protein 1)
- TMED9 (transmembrane p24 trafficking protein 9)
- TMED7 (transmembrane p24 trafficking protein 7)

Further genes annotated to more specific terms (15):
A0A8I3RU45, FHDC1, LOC119866770, PDCD10, PLK3, PRMT5, STK25, USO1, VAMP4, VCPIP1, VTI1A, VTI1B, YIPF4, YIPF5, YIPF7

GO term: Golgi organization
A process that is carried out at the cellular level which results in the assembly, arrangement of constituent parts, or disassembly of the Golgi apparatus.
Identifier: GO:0007030
Synonyms: Golgi apparatus organization; Golgi organisation
Parent terms: is a organelle organization; part of endomembrane system organization
Child terms with annotated genes: vesicle fusion with Golgi apparatus (8); Golgi inheritance (5); Golgi ribbon formation (5); Golgi disassembly (2); Golgi reassembly (3)
